Organism: Homo sapiens
Source: ChEA3 tissue library, circulatory
Content: genes co-expressed with the factor in samples of this tissue

Co-expressed genes (300):
SPEF2, SSBP2, ZC3H6, PPM1A, KANSL1L, PLEKHA5, ZNF91, RNPC3, CCDC30, SPATA6, CCDC171, ZNF529, CYB5R5, ZBTB44, PBX1, ZNF546, ZNF44, CARF, ZNF548, ZNF780B, PTGR2, ZNF844, GTF2IRD2, UBN2, RP11-504P24.3,
TEX9, ZNF506, ZNF224, ZNF233, MBD5, SOX5, STK3, NCOA2, ZNF615, EFCAB6, EFHC1, RABGAP1L, CCDC122, FBXO25, ZNF37BP, GABPB2, ZNF471, ZNF383, KIAA0825, CECR7, BICRAL, PRDM5, RP11-33B1.1, TDRD3, CAPS2,
JMY, TMEM116, KAT6B, ZNF280D, RCOR3, CFAP69, KCNT2, CDKL5, AC024560.3, SHPRH, ARID2, ZDHHC17, ZNF736, DSC2, ZNF445, CCDC144BP, CLN5, STK33, ZNF154, ASCC1, CCDC125, ZDHHC15, ZNF347, MTRFR, N4BP2L2,
ZNF568, ZNF875, MITF, ZNF480, LECT2, ZSCAN30, KLF8, MUC20, MAGI2, TRAPPC3L, ZNF441, PCDHA4, FGF13, ZFP14, STARD9, SLC2A11, WTIP, PPM1L, ZNF891, GTF2IRD2B, ANKRD10, ASAH1, ACOT11, TCEANC2, ZNF37A,
ELF2, ECHDC2, ZNF829, MTO1, POU5F2, KLHL24, USF3, PTBP2, ZBTB37, PER3, ZNF141, KCNV1, ZNF264, BMS1P1, EBF1, DPY19L2P2, TTC34, ARHGEF9, FBXL4, TUT4, RP11-1023L17.1, ZNF638, TRMT9B, SMIM8, C4BPB,
RPAP2, FBXL20, RGMA, ZNF670-ZNF695, ATG10, CYB5R4, CCDC180, NXNL2, SYT15, MGAT4C, ZNF431, INO80D, ZBTB25, FAM13B, CLK4, CBLB, NOPCHAP1, DDHD1, HIPK3, POTEC, POLR1HASP, L3MBTL1, MKLN1, DRC8, GPR155,
THAP6, SPATA6L, OPHN1, ZNF667, AGO3, HELB, CCDC148, ZNF439, ORC4, ZNF549, SRGAP3, ZBTB20, EFCAB13, GK5, TBC1D32, SOX6, PIAS1, ZNF626, LCLAT1, CCDC66, ZNF429, SRD5A1, CA5B, GOLGA8N, KCNB1,
PGM5, B3GAT1, CYP46A1, PHC3, POU2F1, TMEM45A, PCMTD2, NHLRC2, ARHGAP26, GOLGA2P5, RRAGD, TTBK2, GADL1, TET1, KIAA2012, NDRG2, CARINH, LYST, KLRD1, GALR1, CNTLN, FAM47E, CTD-2554C21.2, ASPA, KRABD5,
VNN3P, EPHX2, NUDT16L2P, MPPED2, ZNF788P, INPP5B, PURA, SPIDR, C4orf36, CATSPER2, LRRTM2, ZNF793, BCAS3, ZC3H11D, EPPIN, RASEF, ASB4, RP11-455G16.1, LHFPL5, BCLAF3, ATP9B, WDPCP, SETDB2, ZNF680, PGBD2,
LINC02898, C12orf76, LRIG2, DPH6, CCDC7, UNC13C, TIGD1, ATP10B, MLYCD, GAB1, EYS, L2HGDH, DBT, AMY2B, CEP95, C2orf81, TRPM7, KMT2C, AL023806.1, GATAD1, GLB1L3, INTU, SOS1, SMAD2, ZNF283,
ZNF235, ATP1A2, CORIN, BAZ2B, INPP4B, TMEM106B, WHAMMP3, PFKFB2, WHAMMP2, HLA-L, FBXO3, LRRC37BP1, TUBE1, ANKRD20A19P, TPH2, CTD-2311M21.2, UTS2B, SMAD4, BEST3, OLA1P3, ERVW-1, HTN1, ASH1L, BLOC1S6, ABCA6,
SCAND2P, KPNA5, FTO, FAM228B, CCDC146, MYSM1, CPLANE1, SEMA6A, SNX13, MTURN, ZNF791, ZNF808, PIAS2, IGFL4, EPM2AIP1, RUFY3, FOXN3, EIF4E3, PDE6A, ALG10B, THAP5, RBM33, ARID1B, DTWD2, ODF2L

Transcription factor: TFDP2 (transcription factor Dp-2)
